Gene list: regulation of motor neuron migration (GO:1905483)
Species: Caenorhabditis elegans
Database: WormEnrichr library Coexpression Predicted GO Biological Process 2018
Set type: genes predicted for the term from their co-expression with genes already linked to it

Genes (178):
cwn-2 ptp-3 soc-2 kin-29 mab-9 alg-1 ddr-1 sdn-1 ags-3 ina-1 lin-17 zoo-1 zag-1 ebax-1 dgn-1 bug-1 exc-7 sup-37 jph-1 gldi-7 rhgf-2 madd-2 unc-115 dys-1 gap-2
pros-1 daf-3 magi-1 jnk-1 ric-3 tbx-2 ceh-31 jac-1 afd-1 zfp-1 dma-1 pptr-1 lin-59 slt-1 twk-31 col-121 ceh-22 ceh-48 crb-1 nsy-1 pmk-3 cdk-14 hst-3.2 exc-5 kin-20
che-2 rgs-1 ceh-37 egl-19 aat-3 ceh-6 goa-1 lin-11 slo-1 myrf-2 plr-1 F47G4.4 vab-3 uig-1 unc-53 tlp-1 B0198.3 sma-9 dpy-23 ptrn-1 fmi-1 ldb-1 cls-3 kal-1 vab-9
dyf-1 Y67D8C.9 frm-3 mig-15 lrch-1 jmjd-3.1 ccep-290 unc-5 unc-129 syg-2 sad-1 cst-1 grdn-1 unc-83 sem-4 smp-1 dsh-1 marc-4 atf-2 toca-1 shn-1 syg-1 C17H11.6 lad-2 eya-1
gldi-4 sdpn-1 mps-2 eat-16 vab-23 twk-11 ceh-20 hlh-30 mks-3 col-76 mec-8 cwn-1 dpy-17 F43B10.1 mapk-15 acy-3 aex-3 unc-6 klc-2 sup-12 frm-2 aqp-2 dlg-1 snf-1 his-71
ajm-1 asd-2 ced-11 nsy-4 cdh-3 zfh-2 unc-73 nab-1 hlb-1 ast-1 unc-70 daf-19 rgl-1 mig-10 apl-1 syd-2 nhr-25 lin-1 unc-14 pha-4 F14B4.1 mab-20 hbl-1 dep-1 syd-1
ttx-1 ikb-1 lgl-1 rabr-1 plx-2 egl-46 gid-2 elt-6 unc-36 sym-2 unc-112 unc-44 twf-2 ftt-2 tol-1 unc-3 atgp-1 rrc-1 ceh-34 spc-1 efn-2 acy-1 sax-3 egl-44 egl-30
sfrp-1 C56G2.4 unc-86
